Organism: Homo sapiens
Source: MSigDB C2, Enrichment Map gene sets

Genes (10):
- CREM (cAMP responsive element modulator)
- OPRK1 (opioid receptor kappa 1)
- FOS (Fos proto-oncogene, AP-1 transcription factor subunit)
- JUN (Jun proto-oncogene, AP-1 transcription factor subunit)
- PRKAR1B (protein kinase cAMP-dependent type I regulatory subunit beta)
- MAPK3 (mitogen-activated protein kinase 3)
- CREB1 (cAMP responsive element binding protein 1)
- PRKACG (protein kinase cAMP-activated catalytic subunit gamma)
- KCNIP3 (potassium voltage-gated channel interacting protein 3)
- PRKAR1A (protein kinase cAMP-dependent type I regulatory subunit alpha)

Pathway: BIOCARTA_DREAM_PATHWAY
